# ADAM9

Organism: Homo sapiens
Source: miEAA, miRTarBase mature

microRNAs (30):
- hsa-miR-1180-5p
- hsa-miR-1228-3p
- hsa-miR-1252-3p
- hsa-miR-125a-5p
- hsa-miR-126-3p
- hsa-miR-126-5p
- hsa-miR-140-5p
- hsa-miR-23a-3p
- hsa-miR-26b-5p
- hsa-miR-30a-5p
- hsa-miR-30b-5p
- hsa-miR-30c-5p
- hsa-miR-30d-5p
- hsa-miR-30e-5p
- hsa-miR-329-3p
- hsa-miR-33a-5p
- hsa-miR-362-3p
- hsa-miR-3646
- hsa-miR-373-3p
- hsa-miR-3941
- hsa-miR-4495
- hsa-miR-451b
- hsa-miR-4520-5p
- hsa-miR-4666a-5p
- hsa-miR-4799-5p
- hsa-miR-543
- hsa-miR-603
- hsa-miR-633
- hsa-miR-7114-3p
- hsa-miR-8485
